gga-miR-6672-3p
Gallus gallus, miRDB v6.0

Method: targets predicted by MirTarget, scored from 50 to 100; a score above 80 is most likely real

Predicted targets, score 80 to 90 (43):
- ACAP3 (ArfGAP with coiled-coil, ankyrin repeat and PH domains 3)
- ALG12 (ALG12, alpha-1,6-mannosyltransferase)
- ART1E (ADP-ribosyltransferase 1E)
- ATP2A3 (ATPase sarcoplasmic/endoplasmic reticulum Ca2+ transporting 3)
- CALHM4 (calcium homeostasis modulator family member 4)
- CKAP4 (cytoskeleton associated protein 4)
- CORO1C (coronin 1C)
- DCK (deoxycytidine kinase)
- DLG2 (discs large MAGUK scaffold protein 2)
- DOC2B (double C2 domain beta)
- EDC3 (enhancer of mRNA decapping 3)
- ELP6 (elongator acetyltransferase complex subunit 6)
- ERH (ERH mRNA splicing and mitosis factor)
- FAM78B (family with sequence similarity 78 member B)
- FOXN1 (forkhead box N1)
- GALNT16 (polypeptide N-acetylgalactosaminyltransferase 16)
- GRM2 (glutamate metabotropic receptor 2)
- HSPA12A (heat shock protein family A (Hsp70) member 12A)
- KDM2B (lysine demethylase 2B)
- KLF3 (Kruppel-like factor 3 (basic))
- LARP1 (La ribonucleoprotein domain family member 1)
- LOC101751279 (keratin-associated protein 10-4-like)
- LOC770890 (lipase member M-like)
- MANSC4 (MANSC domain containing 4)
- MKRN2 (makorin ring finger protein 2)
- MPPED1 (metallophosphoesterase domain containing 1)
- NCOR1 (nuclear receptor corepressor 1)
- NDST1 (N-deacetylase and N-sulfotransferase 1)
- PPM1H (protein phosphatase, Mg2+/Mn2+ dependent 1H)
- PTGES3 (prostaglandin E synthase 3)
- QSOX2 (quiescin sulfhydryl oxidase 2)
- RIMS2 (regulating synaptic membrane exocytosis 2)
- SLC37A4 (solute carrier family 37 member 4)
- SNCA (synuclein alpha)
- SS18L1 (SS18L1, nBAF chromatin remodeling complex subunit)
- ST8SIA3L (ST8 alpha-N-acetyl-neuraminide alpha-2,8-sialyltransferase 3 like)
- TBC1D12 (TBC1 domain family member 12)
- TBC1D20 (TBC1 domain family member 20)
- TMEM207 (transmembrane protein 207)
- TMEM38A (transmembrane protein 38A)
- TNFAIP8L1 (TNF alpha induced protein 8 like 1)
- UCN3 (urocortin 3)
- ZRANB1 (zinc finger RANBP2-type containing 1)

Predicted targets, score 90 to 100 (10):
ABI1, CTDSPL2, EMX1, FAM120C, LOC107049127, LOC107051846, LRP1B, LRRTM3, WAPL, ZNF488

Transcript models since retired from RefSeq, score 80 or more (21):
XM_004945983, XM_015292115, XM_015287772, XM_015286013, XM_015291491, XM_015292114, XM_004937558, XM_015278981, XM_015288097, XM_015282982, XM_015292118, XM_015291492, XM_422725, XM_004947416, XM_015292227, XM_015282981, XM_015286014, XM_015282980, XM_015294493, XM_015276399, XM_015288442
